Organism: Saccharomyces cerevisiae S288C
Source: Gene Ontology annotations
Aspect: biological process
Evidence codes: IEA electronic annotation; IGI genetic interaction; IMP mutant phenotype

Genes annotated directly (4):
- ECM22 (Ecm22p): involved in, IGI with UPC2 PMID:11208779; IEA
- SUT1 (Sut1p): involved in, IMP PMID:19793923
- SUT2 (Sut2p): involved in, IMP PMID:11248676
- UPC2 (Upc2p): involved in, IMP PMID:12077145; IEA

GO term: positive regulation of sterol import
Any process that activates or increases the frequency, rate or extent of sterol import.
Identifier: GO:2000911
Synonyms: positive regulation of sterol influx; positive regulation of sterol uptake
Parent terms: is a positive regulation of sterol transport; is a regulation of sterol import
Regulates: positively regulates sterol import
